Organism: Gallus gallus
Source: Gene Ontology annotations
Aspect: molecular function
Evidence codes: IBA biological aspect of ancestor; IDA direct assay; IEA electronic annotation; ISS sequence or structural similarity

Genes annotated directly (10):
- AVPR2C: enables, IEA; ISS
- GPR149: enables, IBA; IEA
- SLC39A9 (solute carrier family 39 member 9): enables, IEA; ISS
- SMO: enables, IEA; ISS
- TAS2R40: enables, IDA PMID:28811548; IEA
- TM2D1 (TM2 domain containing 1): enables, IBA; IEA
- TM2D2 (TM2 domain containing 2): enables, IBA
- TM2D3 (TM2 domain containing 3): enables, IBA
- TMEM116 (transmembrane protein 116): enables, IBA; IEA
- TPRA1 (transmembrane protein adipocyte associated 1): enables, IBA

Genes annotated directly: enables, IEA; IBA (98):
A0A3Q2TX29, A0A8V0X9A2, A0A8V0XCU2, A0A8V0XK43, A0A8V0XN35, A0A8V0XN90, A0A8V0YNX7, A0A8V0Z118, A0A8V0Z5M2, A0A8V1A8S3, A0A8V1ABB4, ACKR3, ADGRB2, ADGRB3, ADGRD1, ADGRD2, ADGRF4, ADGRF5, ADGRG1, ADGRG2, ADGRG3, ADGRG5, ADGRG6, ADGRL3, ADGRV1,
C3AR1, CASR, CHRM3, CHRM4, CMKLR1, DD1CR, DRD2, E1BVU0, F2RL2, F2RL3, FFAR2L7, FFAR4, GALR1, GNRHR, GPER1, GPR1, GPR12, GPR141, GPR15, GPR161, GPR17, GPR18, GPR182, GPR19, GPR20,
GPR21, GPR22, GPR27, GPR50, GPR61, GPR62, GPR65, GPR78, GPR85, GPRC6A, GR42L6, HCRTR2, LOC100858944, LOC100859173, LOC101748451, LOC101748775, LOC101749834, LOC107049761, LOC112531231, LOC112531260, LOC121107853, LOC121113271, LOC124416959, LOC415616, LOC416197,
LOC422147, LOC427665, LOC430746, LOC431250, LOC770277, LOC776507, LPAR2, MC2R, MCHR1, MRGPRH, MTNR1A, MTNR1B, NPBWR1, NPBWR2, NPFFR1, NPFFR2, P2RY8, PROKR1, QRFPR, S1PR4, SSTR3, TAS1R1, TAS1R3

Genes annotated directly: enables, IEA (470):
LOC107051813, PTGER4, A0A8V0X5S6, LOC121107965, LOC100858353, GPR160, CCR6, XCR1, A0A8V0X5V2, CXCR4, ADRB1, A0A8V0XDY8, A0A8V0X7A2, ADGRG7, LOC112533554, A0A8V0XC55, A0A8V0XC86, GPR142, LOC121112771, CXCRL, OR14J1L67, APLNR, GRM5, CRHR2, LOC427948,
GPR156, LOC112530840, A0A8V0XAZ1, GPR174, A0A8V0X226, A0A8V0X5J0, A0A8V0XAB7, LOC100858457, LOC428816, TACR3, LOC428525, MC5R, DRD4, A0A8V0X261, A0A8V0X2Q0, A0A8V0XNW2, A0A8V0X3H0, LOC101747873, ACKR4, BDKRB1, OR5I1, AGTR1, OXGR1, A0A8V0XF47, A0A8V0XBP1,
NPSR1, ADORA2A, LOC121107933, GRM8, CCR8L, LOC121107989, A0A8V0XB75, A0A8V0X2T0, OPRM1, HTR7, PTGER3, AVPR1B, LOC121112410, A0A8V0X3J4, A0A8V0X2A0, CALCRL, LOC112530880, LOC121112382, LOC121112323, A0A8V0Z6Z5, A0A8V0XBN1, A0A8V0X2F5, LPAR3, OPN4, LOC771085,
A0A8V0YDX3, A0A8V0XBG0, OPN1LW, HRH2, A0A8V0XAE9, A0A8V0XEE3, VIPR1, LOC417291, A0A8V0XEE9, OR5AS1, A0A8V0X5E3, P2RY13, FSHR, GPR34, EDNRB, A0A8V0X7R5, PRLHRL, CX3CR1, SSTR5, RRH, CXCR8, A0A8V0X0L0, HTR6, OR1052, GLP2R,
A0A8V0XAH7, COR1, LOC107056257, OR8U1, GRM2, A0A8V0XB84, CELSR3, LOC107049210, GPRC5C, A0A8V0X2C2, P2RY6, ADORA1, GPR146, DRD1, LOC422929, PRLHR2, S1PR3, C5AR1, LOC121108003, ADGRL2, AGTR2, LOC428119, A0A8V0X6W6, ADRA2A, GRM7,
OPNVA, A0A8V0X312, ADRB3, LOC772096, A0A8V0Y409, A0A8V0XEU6, PRLHR, OLFR3A, A0A8V0XCU4, GPR83, GPR26, A0A8V0XCX6, A0A8V0XEL1, CCR2, HTR2C, UTS2R, NMUR2, A0A8V0XFA8, LOC107049066, LOC101750836, LOC100857541, A0A8V0X3A8, A0A8V0ZH39, OR52L1, OPRD1,
LOC121106487, LOC112530888, LOC121108026, A0A8V0X809, LOC121107996, GPR37, OPN5L1, OPN4-1, A0A8V0X4Z3, LHCGR, GPR82, A0A8V0XCM9, A0A8V0X554, SSTR1, ADGRA1, HRH1, A0A8V0ZI59, A0A8V0XDM0, A0A8V0XAF5, A0A8V0X7W4, A0A8V0XCG6, CYSLTR1, A0A8V0X3C6, NTSR1, A0A8V0X887,
A0A8V0X847, GPR37L1, HTR2A, GPR83L, NPY5R, A0A8V0X6A6, GPR143, A0A1L1RLD5, HTR1F, P2RY12, LOC121107666, A0A8V0XCZ3, A0A8V0XDH8, HRH3, LOC121108041, RHO, CCR5, A0A8V0XC75, A0A8V0XAP7, GPR171, P2RY4, LOC112530854, OR52B2, BRS3, EDNRA,
LOC121112390, ADGRA3, A0A8V0X303, MC3R, SUCNR1, LOC121112761, SSTR4, A0A8V0XAA7, LPAR5, CELSR2, MC1R, SCTR, A0A8V0XEG9, GRM3, LOC121107780, LOC121107978, LOC101748538, ADORA3, LOC427799, A0A8V0X4Y6, LOC121107983, LOC100858777, LOC112533538, HTR1D, A0A8V0X3I9,
A0A8V0XTP1, OR5AP2, LOC121108017, NPY7R, LGR4, OLFR6, GCGR, LOC121112401, A0A8V0WZT1, A0A8V0X3U3, OPRK1, A0A8V0XAK9, A0A8V0X9B9, ADRA2C, LOC114977882, PTAFR, A0A8V0X770, LOC419080, NPY1R, A0A8V0XDP5, OR10A7, CCR7, GALR2, LOC101752158, A0A8V0XYT9,
LOC771308, A0A8V0XAS7, ADRA1B, A0A8V0X8F7, A0A8V0XAD4, A0A8V0X8I1, OPN1MSW, A0A8V0X9R0, A0A8V0X582, LOC121107931, OR52B2L, CRHR1, LOC121108021, LOC121107979, LOC121108014, CHRM2, GPR148, TBXA2R, A0A8V0XDJ3, SSTR2, CALCR, MLNR, A0A8V0X9I8, GHRHR-LR, A0A8V0XCA4,
LOC428277, A0A8V0X2M6, ADRA2B, NMUR1, A0A8V0X403, HTR2B, LOC121112379, A0A8V0ZIJ3, GPR179, LPAR4, A0A8V0X661, GPR153, LPAR6, NPY4R2, OPN5, A0A8V0X3E5, A0A8V0X282, LOC112530804, A0A8V0X659, LOC107049037, A0A8V0XBE3, OPN5L2, A0A8V0XBJ7, CCKAR, CXCR5,
GPRC5A, LOC121106457, LOC101751605, LOC429798, LPAR1, A0A8V0X6V2, A0A8V0X875, TACR1, LOC121107999, A0A8V0X726, LOC121107948, TRHR, GRM1, HTR1B, A0A8V0X4V3, GPR25, NMBR, A0A8V0X0K4, GPR55, OPN2SW, LOC121108048, A0A8V0X6M6, GPR139, LOC121112367, HTR7L,
LOC121112377, P2RY2, OPRL1, A0A8V0XB25, ADORA2B, LOC121108709, OR9Q1, CNR2, TACR2, A0A8V0X203, GHSR, OPN3, TAAR2, HTR4, PTGFR, A0A8V0X595, A0A8V0XDG1, AVPR1A, ADRA1D, S1PR2, LOC429721, GPR52, A0A8V0XAA0, A0A8V0X3J1, HTR5A,
LOC121112380, GPR6, LOC121112765, A0A8V0XCE0, CCR9, OPN1SW, A0A8V0XCS6, A0A8V0XBT8, LOC121108000, A0A8V0X5P0, A0A8V0X4Z5, LOC101747503, A0A8V0X8J4, A0A8V0X6V7, A0A8V0X0G8, RXFP1, S1PR1, A0A8V0X516, A0A8V0X8S2, TAAR1, A0A8V0X8L7, GRPR, A0A8V0X961, CYSLTR2, GPRC5B,
GPR87, GPR162, LOC107056251, LOC121112397, LOC427545, A0A8V0XBQ6, A0A8V0XFX9, P2RY14, LOC428144, LOC100858332, A0A8V0XBN6, GALR1L, A0A8V0XAQ8, GPR158, TSHR, GABBR2, A0A8V0X869, A0A8V0XCI2, GHRHR, EDNRB2, CCKBR, PTGER2, LOC121108045, MCHR2, A0A8V0Z8G0,
RXFP3, F2RL1, A0A8V0XG61, A0A8V0X9Y0, A0A8V0X9S8, NPY6R, A0A8V0ZS15, A0A8V0XD31, P2RY1, COR2, A0A8V0X4W0, GPR4, A0A8V0ZI85, HTR1A, LOC121106854, A0A8V0X949, GIPR, A0A8V0X5W8, A0A8V1AG29, A0A8V0X979, OXTR, A0A8V0XAT6, HRH4, OR52R1, CHRM5,
LOC769317, OPNP, ADGRL4, CCR8, A0A8V0X5S2, LOC768958, GALR3, A0A8V0XCH8, ADGRA2, HTR1E, LOC121112398, OXGR1L, LOC121106936, GRM4, CNR1, RGR, MC4R, UTS2RL1, A0A8V0X5R0, VIPR2, A0A8V0X0S9, NPY2R, A0A8V0X2H5, GPR63, LOC124416961,
OR51M1, PTH1R, DRD3, LOC107053361, TAS2R7, GPR132, LOC121112730, CCR4, RXFP2, A0A8V0XCQ7, A0A8V0X8D1, A0A8V0XIY4, A0A8V0XB13, LGR5, LOC121112396, LOC112530829, GPR75, ADCYAP1R1, OR4S2, A0A8V0XC99

Further genes annotated to more specific terms (11):
A0A8V1A7R6, A0A8V1AJP1, GAL, GRIK3, INPP5K, KCTD12B, KCTD16, KCTD8, LGR6, RAMP3, RORB

GO term: G protein-coupled receptor activity
Combining with an extracellular signal and transmitting the signal across the membrane by activating an associated G-protein; promotes the exchange of GDP for GTP on the alpha subunit of a heterotrimeric G-protein complex.
Identifier: GO:0004930
Synonyms: G protein coupled receptor activity; G protein linked receptor activity; G-protein coupled receptor activity; G-protein linked receptor activity; GPCR activity; ligand-dependent GPCR activity
Parent terms: is a transmembrane signaling receptor activity
Child terms with annotated genes: G protein-coupled adenosine receptor activity (5); growth hormone secretagogue receptor activity (1); pituitary adenylate cyclase-activating polypeptide receptor activity (3); G protein-coupled chemoattractant receptor activity (20); cannabinoid receptor activity (3); icosanoid receptor activity (10); luteinizing hormone receptor activity (1); G protein-coupled GABA receptor activity (2); gonadotropin-releasing hormone receptor activity (1); G protein-coupled opioid receptor activity (6); parathyroid hormone receptor activity (2); platelet activating factor receptor activity (1); thyroid-stimulating hormone receptor activity (1); thyrotropin-releasing hormone receptor activity (2); vasoactive intestinal polypeptide receptor activity (5); G protein-coupled photoreceptor activity (15); G protein-coupled amine receptor activity (38); melatonin receptor activity (4); G protein-coupled peptide receptor activity (103); secretin receptor activity (1); corticotrophin-releasing factor receptor activity (2); gastric inhibitory peptide receptor activity (1); growth hormone-releasing hormone receptor activity (4); melanin-concentrating hormone receptor activity (1); choriogonadotropin hormone receptor activity (1); prosaposin receptor activity (2); G protein-coupled olfactory receptor activity (1); G protein-coupled purinergic nucleotide receptor activity (12); bioactive lipid receptor activity (9); G protein-coupled pyrimidinergic nucleotide receptor activity (3); G protein-coupled glutamate receptor activity (8); G protein-coupled neurotransmitter receptor activity (11); G protein-coupled receptor activity involved in regulation of postsynaptic membrane potential (2)
